Golgi Associated Vesicle Biogenesis
Homo sapiens, Harmonizome dataset Reactome Pathways 2014

Link: http://www.reactome.org/PathwayBrowser/#/R-HSA-432722
Set type: pathway

Genes (54):
AP1M2 TGOLN2 TXNDC5 CLTA VAMP2 DNAJC6 AP1G1 GAK AP4B1 IGF2R AP1S1 TFRC RAB5C ARF1 SNX5 PICALM FTH1 HIP1R CLTC AP1S3 AP3B1 AP1M1 TPD52 PIK3C2A SNAPIN
SH3GL2 VAMP8 ARRB1 BLOC1S4 FTL BLOC1S6 BLOC1S3 YIPF6 SH3D19 VAMP7 CLINT1 NECAP1 BLOC1S1 SORT1 SNX2 TPD52L1 CPD DTNBP1 AP1B1 OCRL AP4E1 TBC1D8B AP3S1 HSPA8 SNX9
DNM2 AP1S2 PUM1 NAPA
